abnormal leukocyte count
Homo sapiens, Harmonizome dataset HPO Gene-Disease Associations

Number of leukocytes per volume of blood beyond normal limits. (Human Phenotype Ontology, HP_0011893)

Link: http://compbio.charite.de/hpoweb/showterm?id=HP:0011893
Set type: phenotype
Association: gene-phenotype associations by mapping disease genes to disease phenotypes
Measurement: association by data aggregation

Genes (116):
ACP5 ADA ADA2 ADAM17 AK2 ARHGAP31 ATM BRCA2 BRIP1 CAPN3 CASP10 CCBE1 CD19 CD247 CD3D CD3E CD81 CD8A CHD7 COL1A1 CORO1A CR2 DCLRE1C DKC1 DNMT3B
DOCK6 DOCK8 ELANE EOGT EPG5 ERCC4 ERCC6L2 FANCA FANCB FANCC FANCD2 FANCE FANCF FANCG FANCI FANCL FANCM FAS FASLG FAT4 FERMT3 G6PC3 GATA2 GBA1 GFI1
ICOS IGHM IGHV4-34 IKBKG IL2RA IL2RG IL7R ITGB2 IVD JAK2 LIG4 LMNB2 LPIN2 LRBA LYST MAGT1 MEFV MMUT MS4A1 MVK NBN NFKB2 NHEJ1 NLRP3 NOTCH1
PALB2 PDGFRA PGM3 PNP PRF1 PRKCD PTPRC RAD51C RAG1 RAG2 RBM8A RBPJ RMRP RPL35A SALL4 SARS2 SCARB2 SEMA3E SLC46A1 SLC7A7 SLX4 SMARCAL1 STAT3 STING1 STK4
TBXAS1 TCN2 TERC TGFB1 TINF2 TNFRSF13B TNFRSF13C TNFRSF1A TNFSF12 TREX1 UNC119 VPS13B VPS45 WAS WIPF1 ZBTB24
